GO term: phosphoribosylformylglycinamidine synthase activity
Species: Pseudomonas aeruginosa PAO1
Database: Gene Ontology annotations
Description: Catalysis of the reaction: N(2)-formyl-N(1)-(5-phospho-D-ribosyl)glycinamide + L-glutamine + ATP + H2O = 2-(formamido)-N(1)-(5-phospho-D-ribosyl)acetamidine + L-glutamate + ADP + 2 H+ + phosphate.
Identifier: GO:0004642
Parent terms: is a carbon-nitrogen ligase activity, with glutamine as amido-N-donor
Aspect: molecular function
Evidence codes: IBA biological aspect of ancestor; IEA electronic annotation

Genes annotated directly (1):
- purL (phosphoribosylformylglycinamidine synthase): enables, IEA; IBA
